# negative regulation of single stranded viral RNA replication via double stranded DNA intermediate (GO:0045869)

Organism: Homo sapiens
Source: miEAA, GO Annotations indirect mature

microRNAs (454):
hsa-let-7a-2-3p, hsa-let-7a-3p, hsa-let-7a-5p, hsa-let-7b-5p, hsa-let-7c-3p, hsa-let-7c-5p, hsa-let-7d-5p, hsa-let-7e-5p, hsa-let-7f-5p, hsa-let-7g-3p, hsa-let-7g-5p, hsa-let-7i-5p, hsa-miR-1-3p, hsa-miR-106a-3p, hsa-miR-106a-5p, hsa-miR-106b-5p, hsa-miR-107, hsa-miR-10a-3p, hsa-miR-10a-5p, hsa-miR-10b-5p, hsa-miR-1207-5p, hsa-miR-122-5p, hsa-miR-1224-3p, hsa-miR-1227-3p, hsa-miR-1244,
hsa-miR-1245b-3p, hsa-miR-1247-3p, hsa-miR-1252-3p, hsa-miR-125a-5p, hsa-miR-125b-5p, hsa-miR-1260a, hsa-miR-1260b, hsa-miR-1268a, hsa-miR-1268b, hsa-miR-1273h-5p, hsa-miR-1288-5p, hsa-miR-129-5p, hsa-miR-1296-3p, hsa-miR-1296-5p, hsa-miR-1297, hsa-miR-1304-5p, hsa-miR-1305, hsa-miR-1306-5p, hsa-miR-1307-3p, hsa-miR-1323, hsa-miR-142-3p, hsa-miR-143-5p, hsa-miR-145-5p, hsa-miR-149-3p, hsa-miR-150-5p,
hsa-miR-152-3p, hsa-miR-154-5p, hsa-miR-155-3p, hsa-miR-15a-5p, hsa-miR-16-1-3p, hsa-miR-16-5p, hsa-miR-17-3p, hsa-miR-17-5p, hsa-miR-181a-5p, hsa-miR-181b-5p, hsa-miR-181c-5p, hsa-miR-181d-5p, hsa-miR-1827, hsa-miR-185-3p, hsa-miR-185-5p, hsa-miR-186-3p, hsa-miR-1908-5p, hsa-miR-1909-3p, hsa-miR-1910-3p, hsa-miR-1911-3p, hsa-miR-193b-3p, hsa-miR-193b-5p, hsa-miR-194-5p, hsa-miR-196a-5p, hsa-miR-196b-5p,
hsa-miR-1976, hsa-miR-19a-5p, hsa-miR-19b-1-5p, hsa-miR-19b-2-5p, hsa-miR-202-3p, hsa-miR-203a-3p, hsa-miR-204-5p, hsa-miR-2052, hsa-miR-208a-3p, hsa-miR-208b-3p, hsa-miR-20a-5p, hsa-miR-20b-5p, hsa-miR-21-5p, hsa-miR-2114-3p, hsa-miR-212-5p, hsa-miR-216b-3p, hsa-miR-218-5p, hsa-miR-219a-5p, hsa-miR-22-5p, hsa-miR-222-5p, hsa-miR-23a-3p, hsa-miR-23b-3p, hsa-miR-24-3p, hsa-miR-2467-3p, hsa-miR-25-3p,
hsa-miR-25-5p, hsa-miR-26a-5p, hsa-miR-26b-5p, hsa-miR-27a-3p, hsa-miR-27b-3p, hsa-miR-2909, hsa-miR-296-3p, hsa-miR-29a-3p, hsa-miR-29b-3p, hsa-miR-302a-3p, hsa-miR-302b-3p, hsa-miR-302c-3p, hsa-miR-302d-3p, hsa-miR-302e, hsa-miR-30a-3p, hsa-miR-30b-3p, hsa-miR-30c-1-3p, hsa-miR-30c-2-3p, hsa-miR-30d-3p, hsa-miR-30e-3p, hsa-miR-3122, hsa-miR-3135b, hsa-miR-3143, hsa-miR-3145-5p, hsa-miR-3160-3p,
hsa-miR-3165, hsa-miR-3170, hsa-miR-3182, hsa-miR-3184-5p, hsa-miR-3191-5p, hsa-miR-3192-5p, hsa-miR-3199, hsa-miR-32-5p, hsa-miR-324-3p, hsa-miR-326, hsa-miR-330-5p, hsa-miR-335-3p, hsa-miR-335-5p, hsa-miR-339-5p, hsa-miR-33a-5p, hsa-miR-33b-3p, hsa-miR-33b-5p, hsa-miR-34a-5p, hsa-miR-34b-3p, hsa-miR-3529-3p, hsa-miR-3612, hsa-miR-3614-5p, hsa-miR-3621, hsa-miR-363-3p, hsa-miR-363-5p,
hsa-miR-3650, hsa-miR-3652, hsa-miR-3658, hsa-miR-365a-5p, hsa-miR-365b-5p, hsa-miR-3662, hsa-miR-3664-3p, hsa-miR-3667-5p, hsa-miR-367-3p, hsa-miR-3671, hsa-miR-3674, hsa-miR-3675-5p, hsa-miR-3685, hsa-miR-3688-3p, hsa-miR-3689a-3p, hsa-miR-3689b-3p, hsa-miR-3689c, hsa-miR-3689d, hsa-miR-370-3p, hsa-miR-372-3p, hsa-miR-373-3p, hsa-miR-377-5p, hsa-miR-378a-5p, hsa-miR-383-3p, hsa-miR-3913-5p,
hsa-miR-3919, hsa-miR-3929, hsa-miR-3934-3p, hsa-miR-3978, hsa-miR-423-5p, hsa-miR-425-3p, hsa-miR-4252, hsa-miR-4257, hsa-miR-4258, hsa-miR-4261, hsa-miR-4262, hsa-miR-4266, hsa-miR-4269, hsa-miR-4283, hsa-miR-4284, hsa-miR-4286, hsa-miR-4293, hsa-miR-4325, hsa-miR-4327, hsa-miR-4329, hsa-miR-4418, hsa-miR-4421, hsa-miR-4426, hsa-miR-4430, hsa-miR-4433a-3p,
hsa-miR-4434, hsa-miR-4436b-3p, hsa-miR-4437, hsa-miR-4438, hsa-miR-4443, hsa-miR-4445-5p, hsa-miR-4450, hsa-miR-4458, hsa-miR-4478, hsa-miR-4486, hsa-miR-4487, hsa-miR-4489, hsa-miR-4500, hsa-miR-4503, hsa-miR-450a-1-3p, hsa-miR-4512, hsa-miR-4514, hsa-miR-4516, hsa-miR-4522, hsa-miR-4524a-3p, hsa-miR-4524b-3p, hsa-miR-4531, hsa-miR-455-3p, hsa-miR-4632-5p, hsa-miR-4638-5p,
hsa-miR-4640-5p, hsa-miR-4645-5p, hsa-miR-4647, hsa-miR-4649-3p, hsa-miR-4659a-3p, hsa-miR-4659b-3p, hsa-miR-4662b, hsa-miR-4673, hsa-miR-4684-3p, hsa-miR-4684-5p, hsa-miR-4692, hsa-miR-4695-5p, hsa-miR-4707-5p, hsa-miR-4714-5p, hsa-miR-4720-3p, hsa-miR-4722-5p, hsa-miR-4725-5p, hsa-miR-4726-5p, hsa-miR-4727-3p, hsa-miR-4728-5p, hsa-miR-4731-5p, hsa-miR-4732-5p, hsa-miR-4738-3p, hsa-miR-4740-3p, hsa-miR-4742-3p,
hsa-miR-4742-5p, hsa-miR-4753-3p, hsa-miR-4757-5p, hsa-miR-4763-3p, hsa-miR-4767, hsa-miR-4768-3p, hsa-miR-4768-5p, hsa-miR-4775, hsa-miR-4779, hsa-miR-4782-3p, hsa-miR-4790-3p, hsa-miR-4796-3p, hsa-miR-4804-3p, hsa-miR-483-5p, hsa-miR-485-5p, hsa-miR-490-3p, hsa-miR-490-5p, hsa-miR-491-5p, hsa-miR-493-5p, hsa-miR-495-3p, hsa-miR-499a-5p, hsa-miR-5003-3p, hsa-miR-5008-5p, hsa-miR-500b-3p, hsa-miR-5011-3p,
hsa-miR-504-3p, hsa-miR-506-5p, hsa-miR-508-3p, hsa-miR-508-5p, hsa-miR-509-3-5p, hsa-miR-509-5p, hsa-miR-510-5p, hsa-miR-512-3p, hsa-miR-514a-5p, hsa-miR-516a-3p, hsa-miR-516b-3p, hsa-miR-5186, hsa-miR-518c-5p, hsa-miR-5193, hsa-miR-519d-3p, hsa-miR-519d-5p, hsa-miR-520a-3p, hsa-miR-520b-3p, hsa-miR-520c-3p, hsa-miR-520d-3p, hsa-miR-520e-3p, hsa-miR-520g-3p, hsa-miR-520h, hsa-miR-526b-3p, hsa-miR-532-3p,
hsa-miR-543, hsa-miR-545-3p, hsa-miR-548ac, hsa-miR-548ae-3p, hsa-miR-548ah-3p, hsa-miR-548aj-3p, hsa-miR-548am-3p, hsa-miR-548ao-3p, hsa-miR-548aq-3p, hsa-miR-548ar-3p, hsa-miR-548at-3p, hsa-miR-548at-5p, hsa-miR-548ay-3p, hsa-miR-548bb-3p, hsa-miR-548c-3p, hsa-miR-548d-3p, hsa-miR-548h-3p, hsa-miR-548j-3p, hsa-miR-548o-3p, hsa-miR-548x-3p, hsa-miR-548z, hsa-miR-550b-2-5p, hsa-miR-552-3p, hsa-miR-558, hsa-miR-5586-3p,
hsa-miR-5587-3p, hsa-miR-5589-5p, hsa-miR-5681b, hsa-miR-5690, hsa-miR-5693, hsa-miR-5694, hsa-miR-5699-3p, hsa-miR-5703, hsa-miR-585-3p, hsa-miR-591, hsa-miR-593-3p, hsa-miR-607, hsa-miR-6085, hsa-miR-6086, hsa-miR-6089, hsa-miR-610, hsa-miR-6134, hsa-miR-615-3p, hsa-miR-619-5p, hsa-miR-627-3p, hsa-miR-629-3p, hsa-miR-633, hsa-miR-640, hsa-miR-648, hsa-miR-6499-3p,
hsa-miR-6499-5p, hsa-miR-650, hsa-miR-6500-3p, hsa-miR-6502-3p, hsa-miR-6504-3p, hsa-miR-6507-3p, hsa-miR-6511a-5p, hsa-miR-6512-3p, hsa-miR-6513-5p, hsa-miR-6515-3p, hsa-miR-6515-5p, hsa-miR-6516-5p, hsa-miR-658, hsa-miR-660-3p, hsa-miR-661, hsa-miR-663a, hsa-miR-665, hsa-miR-671-3p, hsa-miR-6715b-5p, hsa-miR-6720-3p, hsa-miR-6720-5p, hsa-miR-6721-5p, hsa-miR-6722-3p, hsa-miR-6732-3p, hsa-miR-6735-5p,
hsa-miR-6744-3p, hsa-miR-6744-5p, hsa-miR-6745, hsa-miR-6746-5p, hsa-miR-6760-5p, hsa-miR-6763-3p, hsa-miR-6764-3p, hsa-miR-6765-5p, hsa-miR-6766-3p, hsa-miR-6771-5p, hsa-miR-6778-3p, hsa-miR-6779-5p, hsa-miR-6780a-5p, hsa-miR-6785-5p, hsa-miR-6787-5p, hsa-miR-6788-5p, hsa-miR-6790-3p, hsa-miR-6792-5p, hsa-miR-6799-5p, hsa-miR-6807-5p, hsa-miR-6808-5p, hsa-miR-6809-3p, hsa-miR-6813-5p, hsa-miR-6817-3p, hsa-miR-6818-3p,
hsa-miR-6821-3p, hsa-miR-6823-3p, hsa-miR-6824-3p, hsa-miR-6830-3p, hsa-miR-6832-3p, hsa-miR-6832-5p, hsa-miR-6833-3p, hsa-miR-6840-3p, hsa-miR-6843-3p, hsa-miR-6847-5p, hsa-miR-6848-3p, hsa-miR-6849-3p, hsa-miR-6851-5p, hsa-miR-6855-5p, hsa-miR-6857-5p, hsa-miR-6869-5p, hsa-miR-6872-3p, hsa-miR-6873-3p, hsa-miR-6878-3p, hsa-miR-6878-5p, hsa-miR-6879-5p, hsa-miR-6880-5p, hsa-miR-6883-5p, hsa-miR-6884-5p, hsa-miR-6889-3p,
hsa-miR-6893-5p, hsa-miR-6895-3p, hsa-miR-6895-5p, hsa-miR-7106-5p, hsa-miR-7109-3p, hsa-miR-7110-3p, hsa-miR-7151-3p, hsa-miR-7155-5p, hsa-miR-7160-3p, hsa-miR-7160-5p, hsa-miR-7162-5p, hsa-miR-759, hsa-miR-760, hsa-miR-764, hsa-miR-766-3p, hsa-miR-7703, hsa-miR-7843-5p, hsa-miR-7851-3p, hsa-miR-7856-5p, hsa-miR-7977, hsa-miR-8052, hsa-miR-877-3p, hsa-miR-887-5p, hsa-miR-892c-5p, hsa-miR-92a-3p,
hsa-miR-92b-3p, hsa-miR-93-5p, hsa-miR-940, hsa-miR-98-5p
